# Anorectal atresia

Organism: Homo sapiens
Source: Enrichr library Rare Diseases GeneRIF Gene Lists
Set type: genes associated with a disease
Resource: https://www.ncbi.nlm.nih.gov/gene/about-generif

Genes (32):
CDX1, BMP4, FOXF1, KMT2D, DKK1, PCSK5, DKK4, ZIC3, FREM1, GDF11, FGFR2, PIGN, FGF10, HOXD13, MYH14, EFNB2, SLC25A18, MNX1, PTF1A, MECP2, GLI3, SHH, ROCK1, MTHFR, CECR2,
FGF8, ATP6V1E1, PIGV, KDM6A, TP63, GLI2, EDNRB
